Gene list: protein localization to cilium
Species: Danio rerio
Database: FishEnrichr library Phenotype GeneRIF
Set type: genes linked to the term through PubMed papers that mention both

Genes (12):
tnpo2a, rab8a, ahi1, crb3a, fignl1, gli, crb2b, cc2d2a, crb2a, mkks, smarcc1a, pik3r4
